# regulation of plasma membrane organization

Organism: Rattus norvegicus
Source: Gene Ontology annotations
Aspect: biological process
Evidence codes: ISO sequence orthology

Any process that modulates the frequency, rate or extent of plasma membrane organization.

Genes annotated directly (1):
- Atp8b1 (ATPase phospholipid transporting 8B1): involved in, ISO

Further genes annotated to more specific terms (13):
Faslg, Casp7, Xrcc4, Dnm2, Rab3a, Wasl, Sh3glb1, Sh3gl2, Atp10a, Myh9, Sytl4, Gsn, Asap1

Identifier: GO:1903729
Synonyms: regulation of plasma membrane organisation
Parent terms: is a regulation of cellular component organization
Regulates: regulates plasma membrane organization
Child terms with annotated genes: regulation of membrane tubulation (6); regulation of plasma membrane raft polarization (1); regulation of plasma membrane repair (4); regulation of phosphatidylserine exposure on apoptotic cell surface (2)
